Organism: Drosophila melanogaster
Source: Gene Ontology annotations
Aspect: biological process
Evidence codes: IMP mutant phenotype; ISS sequence or structural similarity

Genes annotated directly (2):
- Rab6 (Rab6): involved in, IMP (has input Gorab) PMID:33704067
- sau (sauron): involved in, ISS

GO term: protein targeting to Golgi apparatus
The process of targeting specific proteins to the Golgi apparatus. Usually requires an organelle-specific protein sequence motif or a protein modification (for example a palmitoylation).
Identifier: GO:0140450
Parent terms: is a protein targeting; is a establishment of protein localization to organelle
